# Colon SW-480 BTO:0000038 SW SILAC LH-1

Organism: Homo sapiens
Source: Enrichr library ProteomicsDB 2020
Set type: proteins with high abundance in a cell line or tissue by mass spectrometry
Resource: https://www.proteomicsdb.org/

Genes (328):
ABCC5, ABI2, ABL2, ACBD7, ACTN4, ADAT1, ADISSP, AFAP1L2, AKAP1, ALG12, AMZ2, ANK2, ANO1, APLP2, ARHGAP21, ARHGAP39, ARL6IP4, ATAD3A, ATG2A, ATP11C, ATP12A, BARD1, BCL2L15, BCOR, BIN3,
C1GALT1C1, C1orf116, CAB39L, CAPZA2, CARD9, CASZ1, CBFA2T2, CCNL1, CD99L2, CDH13, CENPB, CHM, CLDN1, CLEC3B, CMIP, COX19, COX7A2, CPAP, CPEB4, CRK, CSPP1, CTDSPL, CTNNB1, CTNNBIP1, DAB2IP,
DCUN1D3, DGKH, DHX35, DNAAF10, DOCK9, DPYSL2, DSC3, DUS3L, DYNLT3, DZIP3, EBP, EEPD1, EFNB1, EFNB2, EIF2S1, EIF2S3, EIF4H, EIF5A2, ENO3, EPC1, EPCAM, EPHA2, ERCC6, ERH, EVI5,
EXO1, EXOG, EXPH5, FAIM, FAM3A, FCER1G, FGD2, FOXO3, FRMD4A, FUBP3, GATAD1, GLB1L2, GLRX5, GLUD1, GMDS, GNAI1, GNB2, GPC6, GPRC5C, GTF2IRD1, H1-0, H1-4, H1-5, HDAC4, HIGD1A,
HMGB3, HNRNPDL, HNRNPU, HPDL, HSD17B10, HSP90AA5P, IFT172, IRAK1, ITGB8, JADE3, JUN, KATNAL2, KDM6A, KRAS, KRT13, KRT18, KRT23, KRT5, KRT80, LAMTOR3, LATS1, LIN7C, LRRC8A, LRTM3, LTBR,
LYST, MACROH2A1, MACROH2A2, MAFF, MANSC1, MAP7D2, MAPK1IP1L, MAPRE1, MASP2, MBNL2, MED25, MED31, METTL2A, MGAT5, MIS18BP1, MMACHC, MST1R, MTPN, MYL6B, MYO10, MYO15B, MYO1D, MZT1, NAIP, NAP1L4,
NAT14, NDEL1, NDFIP1, NDFIP2, NEDD8, NFAT5, NHP2, NISCH, NKAP, NOP56, NPM3, NSFL1C, NUBP1, NUFIP1, NUP43, OBSL1, ORMDL3, OSBP, OSBPL3, OXR1, P4HTM, PAFAH1B3, PALD1, PANK2, PARP2,
PAXIP1, PCLO, PDAP1, PDE4D, PECR, PFDN6, PHF12, PHF21A, PHLDB2, PIN1, PLXNA2, POLI, POLR1H, POLR2M, POM121C, PPFIA1, PPFIA3, PPFIBP1, PPP1CA, PPP1R14B, PREB, PRR12, PRR14L, PSEN1, PSMF1,
PSMG4, PTGES3, PTTG1IP, PYGO2, RAB39A, RAC1, RBFOX2, RBP1, RCC2, REPIN1, REST, RGL2, RHOB, RNASEH1, RNF149, RNF7, RNPS1, RPL10A, RPL18A, RPL30, RPRD1B, RPS14, RPS27A, RPS28, RPS8,
RREB1, RRP1B, RTKN, RUVBL2, RYR1, SBDS, SCO1, SELENOI, SENP6, SERINC3, SHPK, SHPRH, SHROOM1, SIK2, SLC1A5, SLC20A1, SLC23A2, SLC2A1, SLC2A3, SLC30A1, SLC38A2, SLC38A9, SLC4A2, SLC7A5, SLCO4A1,
SMAD1, SNAPC4, SNU13, SNX14, SORBS1, SORBS2, SOX9, SPINT2, SPRY4, SQSTM1, SREBF2, SRSF3, SRSF7, SRSF8, STARD13, STEAP2, STMN3, STX3, STXBP1, SUDS3, SUMO2, SURF2, SYNCRIP, TAF9, TAX1BP1,
TBCD, TBX3, TEX2, TGFBR1, TGFBR2, TGM2, TMEM102, TMEM106B, TMEM123, TMEM59, TMPO, TMT1B, TNFRSF10A, TNFRSF10B, TNFRSF12A, TNRC18, TNRC6C, TNS3, TP53, TPCN1, TPD52L2, TPPP3, TRAF7, TRERF1, TRIM28,
TRIM29, TRIM47, TRIO, TRMT61A, TSPAN13, TSPYL1, TTC14, TTC21B, TUBB2A, TUBB2B, TXNL4B, U2AF2, UBE2V1, UGCG, UPP1, USP40, VPS4A, VPS8, WDR74, WDR89, WWC3, YBEY, ZBTB2, ZDHHC5, ZNF207,
ZNF280C, ZNF644, ZNF787
